Gene list: Absent Testes MP:0006415
Species: Mus musculus
Database: Enrichr library MGI Mammalian Phenotype Level 4 2024
Set type: genes associated with a phenotype
Resource: http://www.informatics.jax.org/

Genes (12):
Cyth4, Emx2, Fkbp4, Gja10, Kiss1r, Lhx1, Lhx9, Nhlh2, Nr5a1, Osr1, Penk, Wt1
